Disease: immunodeficiency 85
Species: Caenorhabditis elegans
Database: Alliance of Genome Resources disease annotations
Description: A primary immunodeficiency disease characterized by onset of atopic eczema and recurrent respiratory infections in the first decade of life that has material basis in heterozygous mutation in the TOM1 gene on chromosome 22q12.
Identifier: DOID:0061055
Synonyms: IMD85; immunodeficiency 85 and autoimmunity
Parent terms: is a autosomal dominant disease; is a autoimmune disease; is a primary immunodeficiency disease
Evidence codes: IEA electronic annotation

Associated genes (1):
- tmyb-1 (TOM1-like protein 2): implicated via orthology, IEA based on TOM1 (Hsa)
